# regulation of cortisol biosynthetic process

Organism: Bos taurus
Source: Gene Ontology annotations
Aspect: biological process
Evidence codes: IEA electronic annotation

Any process that modulates the frequency, rate or extent of cortisol biosynthetic process.

Genes annotated directly (2):
- DGKQ (diacylglycerol kinase theta): involved in, IEA
- SPSB1 (splA/ryanodine receptor domain and SOCS box containing 1): involved in, IEA

Further genes annotated to more specific terms (3):
- WNT4 (Wnt family member 4)
- BMP5 (bone morphogenetic protein 5)
- DKK3 (dickkopf WNT signaling pathway inhibitor 3)

Identifier: GO:2000064
Synonyms: regulation of cortisol biosynthesis; regulation of cortisol formation; regulation of cortisol synthesis
Parent terms: is a regulation of ketone biosynthetic process; is a regulation of glucocorticoid biosynthetic process; is a regulation of alcohol biosynthetic process
Regulates: regulates cortisol biosynthetic process
Child terms with annotated genes: negative regulation of cortisol biosynthetic process (2); positive regulation of cortisol biosynthetic process (1)
